# smoothened signaling pathway involved in regulation of cerebellar granule cell precursor cell proliferation (GO:0021938)

Organism: Mus musculus
Source: miEAA, GO Annotations indirect mature

microRNAs (25):
mmu-miR-344e-3p, mmu-miR-125b-5p, mmu-miR-466i-5p, mmu-miR-466j, mmu-miR-669a-3p, mmu-miR-210-3p, mmu-miR-344d-3p, mmu-miR-466m-5p, mmu-miR-466k, mmu-miR-29b-1-5p, mmu-miR-466n-5p, mmu-miR-17-5p, mmu-miR-1912-3p, mmu-miR-669o-3p, mmu-miR-195a-5p, mmu-miR-126a-5p, mmu-miR-410-3p, mmu-miR-425-5p, mmu-miR-466h-5p, mmu-miR-324-5p, mmu-miR-669m-5p, mmu-miR-466d-5p, mmu-miR-669a-3-3p, mmu-miR-466l-5p, mmu-miR-326-3p
